# vascular endothelial growth factor signaling pathway

Organism: Macaca mulatta
Source: Gene Ontology annotations
Aspect: biological process
Evidence codes: IBA biological aspect of ancestor; IEA electronic annotation

The series of molecular signals initiated by vascular endothelial growth factor (VEGF) binding its receptor on the surface of the target cell, and ending with the regulation of a downstream cellular process, e.g. transcription.

Genes annotated directly (5):
- PGF (placental growth factor): involved in, IBA
- VEGFA (vascular endothelial growth factor A): involved in, IBA; IEA
- VEGFB (vascular endothelial growth factor B): involved in, IBA; IEA
- VEGFC (vascular endothelial growth factor C): involved in, IBA; IEA
- VEGFD (vascular endothelial growth factor D): involved in, IBA

Genes annotated directly: involved in, IEA (12):
- FLT1 (fms related receptor tyrosine kinase 1)
- FLT4 (fms related receptor tyrosine kinase 4)
- FOXC1 (forkhead box C1)
- GAB1 (GRB2 associated binding protein 1)
- KDR (kinase insert domain receptor)
- MYO1C (myosin IC)
- NRP1 (neuropilin 1)
- NRP2 (neuropilin 2)
- NUS1 (NUS1 dehydrodolichyl diphosphate synthase subunit)
- PIK3CA (phosphatidylinositol-4,5-bisphosphate 3-kinase catalytic subunit alpha)
- PIK3CD (phosphatidylinositol-4,5-bisphosphate 3-kinase catalytic subunit delta)
- RELA (RELA proto-oncogene, NF-kB subunit)

Further genes annotated to more specific terms (2):
- PDGFRA (platelet derived growth factor receptor alpha)
- PDGFRB (platelet derived growth factor receptor beta)

Identifier: GO:0038084
Synonyms: vascular endothelial growth factor signalling pathway; VEGF signaling; VEGF-activated signaling pathway
Parent terms: is a cell surface receptor protein tyrosine kinase signaling pathway; part of cellular response to vascular endothelial growth factor stimulus
Child terms with annotated genes: VEGF-activated platelet-derived growth factor receptor signaling pathway (3); positive regulation of cell migration by vascular endothelial growth factor signaling pathway (1); VEGF-activated neuropilin signaling pathway (1)
